GO term: nitric oxide binding
Species: Drosophila melanogaster
Database: Gene Ontology annotations
Description: Binding to nitric oxide (NO).
Identifier: GO:0070026
Synonyms: nitrogen monoxide binding; nitrosyl binding; NO binding
Parent terms: is a small molecule binding
Aspect: molecular function
Evidence codes: IBA biological aspect of ancestor; IDA direct assay

Genes annotated directly (1):
- Gyc88E (Guanylyl cyclase at 88E): enables, IDA PMID:18044974; IBA
